# otolith formation

Organism: Canis lupus familiaris
Source: Gene Ontology annotations
Aspect: biological process
Evidence codes: IBA biological aspect of ancestor

The process that gives rise to an otolith. This process pertains to the initial formation of a structure from unspecified parts.

Genes annotated directly (1):
- OTOP1 (otopetrin 1): involved in, IBA

Identifier: GO:0032475
Parent terms: is a anatomical structure formation involved in morphogenesis; part of otolith morphogenesis
